Papillary thyroid carcinoma
Homo sapiens, DisGeNET, all sources

UMLS: C0238463
Class: Neoplastic Process

Score 0.3 or more (86):
- BRAF (B-Raf proto-oncogene, serine/threonine kinase)
- NKX2-1 (NK2 homeobox 1)
- RET (ret proto-oncogene)
- CCDC6 (coiled-coil domain containing 6)
- FOXE1 (forkhead box E1)
- KRAS (KRas proto-oncogene, GTPase)
- NRAS (NRAS proto-oncogene, GTPase)
- NTRK1 (neurotrophic receptor tyrosine kinase 1)
- PPARG (peroxisome proliferator activated receptor gamma)
- PAX8 (paired box 8)
- NCOA4 (nuclear receptor coactivator 4)
- DIRC3 (disrupted in renal carcinoma 3)
- NTRK3 (neurotrophic receptor tyrosine kinase 3)
- ALK (ALK receptor tyrosine kinase)
- GAS8-AS1 (GAS8 antisense RNA 1)
- ETV6 (ETS variant transcription factor 6)
- HRAS (HRas proto-oncogene, GTPase)
- PTCSC3 (papillary thyroid carcinoma susceptibility candidate 3)
- EIF1AX (eukaryotic translation initiation factor 1A X-linked)
- SNAI1 (snail family transcriptional repressor 1)
- ERC1 (ELKS/RAB6-interacting/CAST family member 1)
- MIR485 (microRNA 485)
- DIO3 (iodothyronine deiodinase 3)
- TPR (translocated promoter region, nuclear basket protein)
- TFG (trafficking from ER to golgi regulator)
- LPAR4 (lysophosphatidic acid receptor 4)
- PCM1 (pericentriolar material 1)
- TRIM27 (tripartite motif containing 27)
- TRIM24 (tripartite motif containing 24)
- TRIM33 (tripartite motif containing 33)
- MIR136 (microRNA 136)
- MIR299 (microRNA 299)
- MIR376C (microRNA 376c)
- MIR369 (microRNA 369)
- MIR381 (microRNA 381)
- MIR431 (microRNA 431)
- MIR409 (microRNA 409)
- MIR539 (microRNA 539)
- MIR654 (microRNA 654)
- MIR758 (microRNA 758)
- DYNC1H1 (dynein cytoplasmic 1 heavy chain 1)
- PPP2R5C (protein phosphatase 2 regulatory subunit B'gamma)
- SNAI2 (snail family transcriptional repressor 2)
- ZEB1 (zinc finger E-box binding homeobox 1)
- WARS1 (tryptophanyl-tRNA synthetase 1)
- ZEB2 (zinc finger E-box binding homeobox 2)
- GOLGA5 (golgin A5)
- NDUFA13 (NADH:ubiquinone oxidoreductase subunit A13)
- BEGAIN (brain enriched guanylate kinase associated)
- DIO3OS (DIO3 opposite strand upstream RNA)
- WDR20 (WD repeat domain 20)
- MIR127 (microRNA 127)
- MIR134 (microRNA 134)
- MIR154 (microRNA 154)
- MIR323A (microRNA 323a)
- MIR337 (microRNA 337)
- MIR370 (microRNA 370)
- MIR376A1 (microRNA 376a-1)
- MIR377 (microRNA 377)
- MIR379 (microRNA 379)
- MIR380 (microRNA 380)
- MIR382 (microRNA 382)
- MIR433 (microRNA 433)
- MIR329-1 (microRNA 329-1)
- MIR323B (microRNA 323b)
- MIR412 (microRNA 412)
- MIR410 (microRNA 410)
- MIR376B (microRNA 376b)
- MIR493 (microRNA 493)
- MIR432 (microRNA 432)
- MIR494 (microRNA 494)
- MIR495 (microRNA 495)
- MIR496 (microRNA 496)
- MIR487A (microRNA 487a)
- MIR376A2 (microRNA 376a-2)
- MIR487B (microRNA 487b)
- MIR411 (microRNA 411)
- MIR655 (microRNA 655)
- MIR656 (microRNA 656)
- MIR770 (microRNA 770)
- MIR300 (microRNA 300)
- MIR543 (microRNA 543)
- MIR889 (microRNA 889)
- MIR1247 (microRNA 1247)
- MIR1197 (microRNA 1197)
- MIR1193 (microRNA 1193)

Score 0.1 to 0.3 (47):
- APC (APC regulator of Wnt signaling pathway)
- HABP2 (hyaluronan binding protein 2)
- PTEN (phosphatase and tensin homolog)
- NRG1 (neuregulin 1)
- DICER1 (dicer 1, ribonuclease III)
- JAG1 (jagged canonical Notch ligand 1)
- AKT1 (AKT serine/threonine kinase 1)
- CCND1 (cyclin D1)
- BCL2 (BCL2 apoptosis regulator)
- BRCA2 (BRCA2 DNA repair associated)
- CTNNB1 (catenin beta 1)
- EGFR (epidermal growth factor receptor)
- EPHB2 (EPH receptor B2)
- ESR1 (estrogen receptor 1)
- F9 (coagulation factor IX)
- LGALS3 (galectin 3)
- LIG4 (DNA ligase 4)
- MMP9 (matrix metallopeptidase 9)
- PIK3CA (phosphatidylinositol-4,5-bisphosphate 3-kinase catalytic subunit alpha)
- PIK3CB (phosphatidylinositol-4,5-bisphosphate 3-kinase catalytic subunit beta)
- PIK3CD (phosphatidylinositol-4,5-bisphosphate 3-kinase catalytic subunit delta)
- PIK3CG (phosphatidylinositol-4,5-bisphosphate 3-kinase catalytic subunit gamma)
- MAPK1 (mitogen-activated protein kinase 1)
- TAS2R38 (taste 2 receptor member 38)
- PTCH1 (patched 1)
- SLC5A5 (solute carrier family 5 member 5)
- TERT (telomerase reverse transcriptase)
- TG (thyroglobulin)
- TGFB1 (transforming growth factor beta 1)
- TP53 (tumor protein p53)
- TPM3 (tropomyosin 3)
- TPO (thyroid peroxidase)
- TSHR (thyroid stimulating hormone receptor)
- VEGFA (vascular endothelial growth factor A)
- CXCR4 (C-X-C motif chemokine receptor 4)
- MINPP1 (multiple inositol-polyphosphate phosphatase 1)
- VAV3 (vav guanine nucleotide exchange factor 3)
- SEC23B (SEC23 homolog B, COPII component)
- TPCN1 (two pore segment channel 1)
- PCNX2 (pecanex 2)
- HT (Hashimoto thyroiditis)
- MIR146A (microRNA 146a)
- MIR221 (microRNA 221)
- MIR222 (microRNA 222)
- MIR146B (microRNA 146b)
- LINC02454 (long independently transcribed non-coding RNA 2454)
- LOC110806263

Score below 0.1, mostly text-mined (1215):
FN1, KRT19, MET, MT-CO2, PTGS2, TIMP1, CD274, MIR21, ATM, GABPA, MUC1, NCAM1, SPP1, MTCO2P12, CD44, ESR2, HGF, HIF1A, IGF1, KIT, NFE2L2, MAPK3, MAP2K7, CXCL12, SLC2A1,
TNF, VEGFC, RASSF1, XIAP, CDKN1B, DUSP6, PDGFRA, TFF3, TTF1, VDR, PRPF31, MIR204, MIR451A, RUNX2, CDKN2A, CYP24A1, ERBB2, KDR, LEP, MMP2, PCNA, PTH, RAF1, STAT3, THBS1,
VIM, PTCH2, CHEK2, MIR144, AR, CRK, DPP4, EDN1, MTOR, GDF1, HTC2, ICAM1, IGF1R, IRAK1, LEPR, TACSTD2, MDK, MDM2, CITED1, MT1G, MYC, NOTCH1, ROCK1, S100A4, SOX2,
TGFA, TIMP3, XRCC1, HMGA2, SPHK1, AKT3, SMUG1, NOB1, FOXP3, CPAP, ACKR3, NEAT1, MIR141, MIR155, MIR15A, MIR30A, MIR486-1, UCA1, H3P10, ABL1, FAS, MS4A1, CDH1, CCR7, COL1A1,
MAPK14, DIO1, DIO2, EDNRA, EGF, EZH2, VEGFD, FOXO1, GPI, GSTM1, HLA-DRB1, HLA-G, HMGB1, HOXD13, HSP90AA1, IL6, IL10, MCL1, MLH1, MMP11, MT1A, PDGFRB, MAP2K1, PROX1, KLK7,
RAP1A, RNH1, RPE65, S100A11, SLC2A3, SP1, TWIST1, UVRAG, VHL, WNT5A, AIMP2, TTF2, TP63, GRAP2, YAP1, AHSA1, PPP1R13L, CKAP4, ZHX2, DKK1, RNF19A, POLDIP2, PDCD4, RABGEF1, SGSM3,
STOML2, IL22, SIRT6, GDE1, SHC3, TERF2IP, KRT20, SYTL2, SPHK2, WNK1, SNHG12, SLC5A8, MALAT1, MIR150, MIR199A1, MIR199A2, MIR200A, MIR206, MIR29A, MIR34B, MIR96, MIR497, MIR613, PTCSC2, ORI6,
AHR, AKT2, ALDH1A1, ANGPT1, FASLG, BMAL1, C3, CA12, CASP3, CAV1, CCK, CDH6, CDK4, CDKN1A, CTSC, CISH, CRABP1, CREBBP, CYP27B1, DCN, DNMT1, DNMT3A, DUSP5, E2F1, EIF4E,
ETV5, PTK2B, FGF2, FGFR1, FOXM1, FOXO3, FLT1, FLT3, FOS, GABRB2, GAS1, GLI1, GSTT1, HLA-C, HLA-DQB1, HOXA@, HSPA5, IFI27, IGFBP5, IHH, IL1A, IL1B, CXCL8, CXCR2, IL13RA2,
IL17A, CXCL10, INSR, ITGA2, ITGA3, ITGA5, JAK1, JUN, LAMB3, LAMC2, LGALS1, LMNA, LRP4, EPCAM, MCM5, MDM4, MSH2, MST1, MT1X, NUCLEOLIN, NNMT, NOTCH3, NRCAM, NT5E, DDR2,
P2RX7, PAK1, PDPK1, PGR, SERPINA1, PLAU, PLG, POLR2E, PRKAA1, PRKAA2, PRKAB1, PSMD9, PTN, RAC1, RARA, RARG, OPN1LW, RELA, RPL36A, S100A6, CCL21, SELL, SFTPB, SLPI, SOX11,
SYT1, TEK, THRB, TLR4, TOP2A, TRAF6, CLIP2, YY1, RASAL1, TNFSF10, NRP1, CLDN10, CLDN1, TMSB10, LPAR2, SLIT2, ABCG2, NAPSA, CXCL14, RAPGEF5, EIF4A3, KEAP1, AKAP9, TENM1, CIB1,
ZNRD2, PDPN, POSTN, DCTN6, EBP, TMED10, KDM1A, SIRT1, LPAR3, TMED7, CXXC5, IL17D, CPSF2, ERRFI1, PAG1, PCBP4, KIDINS220, GAS5, GORASP1, GATM, NECTIN4, ITCH, ZNRF3, HOPX, FOXD2-AS1,
MTDH, CYTOR, LINC00313, KLB, DEUP1, ZCCHC12, BICDL3P, LIPH, IL27, CASC2, HOXA-AS2, TMED10P1, TICAM2, HAGLR, MIRLET7E, MIR10A, MIR122, MIR126, MIR137, MIR139, MIR145, MIR149, MIR183, MIR195, MIR199B,
MIR34A, MIR7-2, MIAT, MIR335, MIR375, MIR363, MIR202, MIR509-1, CRNDE, UNC5B-AS1, HOTAIR, MIR933, KLLN, TMED7-TICAM2, MIR2861, FALEC, H3P23, ACP3, ADCY1, ADCYAP1, ADCYAP1R1, PARP1, ADRA1A, ADRA2B, AP2A1,
AFM, NR0B1, ALCAM, ALDH1A3, ALOX5, AMFR, AMPD1, ANGPT2, ANXA1, ANXA5, APOA4, APRT, ARAF, ARR3, ATF1, ATP5F1E, B2M, BAX, BGLAP, BGN, BMI1, BMP4, BMPR1A, BRCA1, BRS3,
BUB1B, MPPED2, TMEM50B, CA9, CAD, CALCA, CAMP, CASP2, CASP6, CASP8, CASP9, CASR, RUNX3, CBL, CCNG1, CD1A, CD247, CD34, CD38, CD63, CD68, CD74, CDH2, CDK2, CDK7,
CDK8, CDKN1C, CDKN3, CDX2, CEBPB, CHEK1, CHI3L1, CKS2, CCR3, CNGB1, KLF6, COX8A, CPOX, CREB1, CREM, CRKL, CRY2, CSF1, CSF1R, CSF2, CSNK1G2, CTLA4, CTNNA1, CTSB, CTSL,
CUX1, CXADR, CYLD, CYP1A1, CYP2D6, CYP19A1, DAPK1, DCK, ACE, DCT, AKR1C2, DECR1, CFD, NQO1, DPT, DUSP2, E2F4, E2F6, ECE1, TYMP, LPAR1, EDNRB, EGR2, EPHA2, EIF4EBP1,
ELAVL2, ELF3, ELK3, EMX2, ENG, EPAS1, EPHB1, EPHB3, EPHB4, EPS15, ERBB3, ERBB4, ERCC5, ETS1, ETV4, EWSR1, EZH1, FASN, FBN1, FCER2, FCGR3A, FCGR3B, FGF1, FGFR4, FKBP4,
FKBP5, FOXF1, FLI1, FOSB, FPR2, FUCA1, FUT4, G6PD, GAGE1, GAGE4, GAGE5, GAP43, GAPDH, LRRC32, GCGR, GGT1, GH1, GJB2, GLA, GPC3, GCLC, GLI2, GLP1R, GLS, GNAS,
CXCR3, UTS2R, GPR42, GRK6, GPX3, GSN, GSR, GUSB, HBB, HIC1, HK2, HLA-A, HLA-B, HMBS, HMGB2, FOXA2, HNF4A, HOXA3, HOXA9, HOXD10, HPRT1, HSPA9, HSP90AB1, HSPD1, HUS1,
TNC, ID1, ID3, IDH1, IFNG, IGFBP1, IGFBP7, IL1R1, IL2, IL2RA, IL4, IL11, IL11RA, IL13, IL18, IDO1, INS, INPPL1, IRS1, ISG20, ITGAV, ITGB1, ITGB2, ITGB4, JUNB,
JUND, CD82, KCNJ2, KIF5B, LAIR1, LASP1, LBR, LCN2, LDHA, LMO7, LOX, LOXL1, BCAM, SMAD3, SMAD4, MAGEA2, MARK1, MC1R, MCM3, MCM7, MAP3K5, MEN1, MFAP1, MGMT, CXCL9,
MKI67, MME, MMP1, MMP13, MOG, MPZ, MRC1, ABCC1, MSH3, MSMB, MT1E, MT1F, MT1M, MT2A, MTF1, MTHFR, MUC4, MMUT, MYH9, NFKB1, NGF, NGFR, NNAT, NME1, NOS2,
NOS3, ROR2, NUCB2, PEBP1, PRDX1, SERPINE1, PRKN, PAX6, PC, SERPINA5, CDK16, PCYT1A, PDCD1, ENPP2, SLC26A4, PECAM1, PGM1, PHB1, SERPINB5, SERPINE2, PIN1, PITX2, PKM, PLA2G1B, PLA2G2A,
PLD2, PLK1, PMP22, PMS2, POMC, POU5F1B, PPARA, PRKACA, PRKACG, PRKAR1A, PRKCE, MAPK8, PRL, PRLR, HTRA1, KLK10, PSG1, PSMD8, PTGDS, PTGIS, PTPRJ, NECTIN1, PVT1, RAD52, RAP1GAP,
RARB, RARRES2, RBP2, RGS4, RNASE2, BRD2, ROS1, RRAS, RXRG, S100A1, S100A13, S100B, SERPINB3, SCD, SCN4B, CCL2, CCL3, CCL4, CCL5, CCL20, CXCL11, CXCL5, SDC4, SDHB, SELE,
SFRP1, SHH, SHMT1, SKP2, SLC1A5, SLC6A2, SLC6A9, SLC16A2, SOD2, SOD3, SOX9, SOX12, SPARC, SPG7, SPINT1, SRC, SRF, SRY, SST, SSTR4, STAT1, STK11, STRN, SYPL1, MAP3K7,
TBX1, TCF4, TBX3, TCF7L2, TERC, TFAP2A, TFE3, TGFBR1, TGFBR2, TK1, TLR1, TLR2, TLR3, TM7SF2, TP53BP1, TPI1, TPT1, CRISP2, HSP90B1, CCT3, TSG101, SUMO1, UGCG, USF1, VAV2,
TRPV1, WIPF1, WNT1, WNT7A, XRCC3, ZIC1, CNBP, TRIM26, NTT, SLC7A5, CDR3, CND, NAA10, TKTL1, BAP1, CDC45, FZD1, FZD4, PLA2G6, TAGLN2, RECK, CAVIN2, CUL3, MAP4K3, PARG,
APOL1, LMO4, LGR5, CDC14B, KHSRP, PSMG1, EIF4EBP3, SOCS1, PDE5A, IRS2, BECN1, CDC23, TNFRSF10B, SCEL, TNFRSF10A, IQGAP1, SOCS2, PROM1, KSR1, CDK5R1, PER2, CCNA1, BTRC, MAP3K14, SOCS3,
USP6, OSMR, BUB3, AURKB, PTTG1, CRLF1, DHRS3, STK17B, KLF4, COX5A, ATG5, ADAMTS1, PTGES, TP53I3, CCL4L2, PRDX6, WSCD2, NUP93, RAB11FIP3, SART3, HDAC9, HDAC4, TRIM14, PJA2, TLK1,
WDR1, FGF19, NR1I3, RBX1, SCO2, NAALADL1, PLXNC1, PSME3, TRIM13, SPRY2, STUB1, PAK4, TLR6, NDRG1, RACK1, RAPGEF3, TAB1, GPNMB, ATG7, ARFGEF1, NPC2, TXNRD2, PDLIM5, CXCR6, CLDN16,
CERS1, POLQ, PTGES3, CHL1, FRS2, HPSE, HCP5, EHD1, RAB40B, COPS6, OGFR, WDR5, AKAP13, TUSC2, ANKRD26, CILK1, MMRN1, ATF6, RPIA, USP33, SMG1, RRS1, KAZN, CUX2, USP22,
ANGPTL2, HEY1, BRD4, PES1, SRRM2, PSD4, AMACR, LDOC1, SNHG1, TRIM29, SLC7A11, IL17RA, RASGRP3, QPCT, BRMS1, WWTR1, LRIG1, DNM3, DGCR5, PHGDH, FGF21, EHF, BEX3, LAT, TSPAN13,
DKK3, SNX5, SERP1, HPGDS, RBMX, EML4, IGHV3OR16-7, IGHV3-69-1, TRBV2, TRBJ1-2, TRBJ1-1, FLVCR1, HIPK2, ATAD2, SETD2, DROSHA, PYCARD, UHRF1, TFCP2L1, CERS2, PSAT1, EHD2, CD207, DUOX2, NOX4,
TAS2R3, F11R, RMDN1, HSPA14, TCEAL9, MZB1, TNFRSF12A, REV1, SIRT7, IL23A, MBIP, LARP7, RAB23, FXYD5, DUOX1, TLR9, DLL4, CROT, SLC35F2, XAF1, TRIM44, GATAD2A, PGPEP1, ELOVL2, PINX1,
TUG1, PIWIL2, THAP1, RMDN3, ZNF654, LAPTM4B, IMPACT, LGR4, IL17RB, SYBU, IWS1, RUFY2, WDR11, ATF7IP, CHFR, AGK, PBK, MYDGF, PDGFC, TMPRSS4, TCIM, EMSY, SMYD2, CTNNBIP1, TWSG1,
CEMIP, DANCR, SRGAP1, MIB1, SEMA6A, MRTFA, RELCH, TNRC6C, NCOA5, ANKRD36B, C6orf47, CXCL16, IL22RA1, ACE2, LGR6, SCOC, PROK2, MYO1G, ERAP2, SOX17, HHIP, MRPL41, CDK15, MRPL44, TRAK2,
OTUB2, MAPKAP1, FSD1, MUL1, TIPE2, LIN28A, E2F8, TRPM3, ZNF703, NAA15, WNT10A, PDCD1LG2, LIMD2, CLPTM1L, DCSTAMP, TRIM8, TLR10, SH3BGRL3, ABHD11, FSD1L, TMPRSS13, HSDL2, HOOK3, ECRG4, PROK1,
NT5C1A, AFAP1L2, SPZ1, RTN4IP1, STON2, LMLN, ACBD5, LINC01278, PKHD1L1, HTRA3, FOXQ1, AHNAK2, SACK1F, MCM3AP-AS1, MAL2, XKR4, ARL11, MRGPRX3, MRGPRX4, PRAP1, CYP2R1, CPT1C, KLF17, RBM45, SLCO6A1,
GPR151, ADAT2, TMEM139, E2F7, PROSER3, TEKT4, RMDN2, CCDC80, PAQR3, CFAP418, CBLL2, OXER1, DACT2, GLIS3, NLRP6, EMX2OS, TIGIT, PRSS55, ANO5, USF3, SKA1, HOXA11-AS, JAZF1, GPRC6A, ZNRF2,
TTTY10, FNDC5, MRGPRX1, MAGEA2B, B4GALNT3, GREP1, RSPO1, RPL34-DT, SNHG15, SLC26A4-AS1, SCAI, UBAC2, RSPO2, ZNF677, GSTK1, AGRN, KMT5A, CCL4L1, IYD, LOC390714, LINC01061, MIRLET7B, MIR106A, MIR106B, MIR125A,
MIR130A, MIR130B, MIR143, MIR148A, MIR18A, MIR181A2, MIR182, MIR190A, MIR20A, MIR203A, MIR211, MIR212, MIR214, MIR215, MIR219A1, MIR22, MIR23A, MIR296, MIR31, PRDM16-DT, NR2F1-AS1, NRARP, VN1R17P, ZFAS1, GPR166P,
MIR148B, MIR324, MIR339, MIR346, MIR196B, MIR361, MIR384, MIR422A, RGMB-AS1, MIR20B, MIR520A, MIR524, MIR506, RASSF10, NORAD, CXADRP1, GGTLC5P, PAX8-AS1, MIR564, MIR574, MIR577, MIR584, MIR599, MIR608, MIR622,
MIR625, MIR630, MIR663A, LINC00460, GGTLC3, GGT2P, CCR2, GGTLC4P, MIR766, MIR675, VTRNA2-1, MIR744, MIR922, MIR940, MIR885, TMC6, AHI1-DT, CD24, MIR1183, MIR1915, MIR1270, MIR1266, MIR1271, MIR1261, MIR1179,
MIR1304, MIR718, MIR761, HOTTIP, MIR4316, MIR320E, MIR3144, MIR3151, LINC00673, MIR3619, MIR3663, PROX1-AS1, APTR, LINC01672, LUCAT1, HOTAIRM1, TTN-AS1, DLG1-AS1, SNHG16, COMMD3-BMI1, MIR4728, MIR4500, MIR4516, MIR4429, MIR5189,
BANCR, COMETT, NAMA, BLACAT1, SAMMSON, LINC01186, LOC102723407, LOC102724971, CCND2-AS1, BISPR, CERNA3, LOC105379528, RNU1-55P, LNCRNA-ATB, H3P17
